# regulation of protein localization to nucleus

Organism: Mus musculus
Source: miEAA, miRPathDB GO Biological process mature

microRNAs (4):
- mmu-miR-206-3p
- mmu-miR-16-5p
- mmu-miR-1a-3p
- mmu-miR-222-3p
